etacrynic acid pharmacodynamics pathway
Homo sapiens, Rat Genome Database Pathway Ontology annotations

The pathway of etacrynic acid-target interaction and of the biochemical or physiological responses to drug. The drug acts by inhibiting sodium-potassium-chloride contransport in the ascending loop of Henle. Genetic variations can cause differences in the response of the organism to the drug.

Identifier: PW:0002045
Parent terms: is a etacryninc acid drug pathway
Evidence codes: EXP inferred from experiment

Genes annotated directly: EXP from SMPDB (34):
SLC7A6, SCNN1D, ATP1B2, NR3C2, SLC22A2, SLC7A7, CLCNKA, SLC7A8, ATP1B3, SLC12A1, ATP1A1, SLC12A6, SLC1A1, AQP2, AQP1, ATP1A4, FXYD2, ATP1B1, SLC7A5, SCNN1B, SCNN1G, AQP3, SLC12A3, SLC38A4, SLC22A6,
SLC7A9, ATP1B4, ATP1A3, SCNN1A, SLC14A2, SLC3A2, SLC6A20, SLC3A1, ATP1A2
